Organism: Mus musculus
Source: Mouse Genome Informatics, Mammalian Phenotype annotations of single-gene genotypes

Genes whose perturbation gives this phenotype (1):
- Lep (leptin): Lep<ob>/Lep<ob> PMID:12000791

Phenotype: decreased circulating pancreatic peptide level
less than the expected amount in the blood of the 36-amino acid pancreatic hormone that is secreted mainly by endocrine cells found at the periphery of the islets of Langerhans in response to ingestions, and regulates gastric secretion, gastric emptying, pancreatic enzyme secretion, and appetite
Identifier: MP:0014568
Synonyms: reduced blood PPY amount
Parent terms: is a abnormal circulating pancreatic peptide level
